Set: ARRB1
Species: Homo sapiens
Database: Enrichr library BioPlex 2017
Set type: proteins that physically interact with the named protein or belong to its complex
Resource: http://bioplex.hms.harvard.edu/

Genes (13):
- NOLC1 (nucleolar and coiled-body phosphoprotein 1)
- LYRM7 (LYR motif containing 7)
- RTF1 (RTF1 homolog, Paf1/RNA polymerase II complex component)
- ACIN1 (apoptotic chromatin condensation inducer 1)
- HDGFL2 (HDGF like 2)
- BRPF1 (bromodomain and PHD finger containing 1)
- TCOF1 (treacle ribosome biogenesis factor 1)
- ALDH4A1 (aldehyde dehydrogenase 4 family member A1)
- SAG (S-antigen visual arrestin)
- ELMO2 (engulfment and cell motility 2)
- DOCK4 (dedicator of cytokinesis 4)
- ARRB2 (arrestin beta 2)
- DCAF5 (DDB1 and CUL4 associated factor 5)
